# HIF3A (hypoxia inducible factor 3 subunit alpha)

Organism: Homo sapiens
Source: ChEA3 tissue library, innate immunity
Content: genes co-expressed with the factor in samples of this tissue

Co-expressed genes (300):
OR7E97P, HMGB3P22, RP5-1106H14.1, RP11-454F8.2, MYADML, LRIT2, YWHAEP7, KCNK12, AC008264.4, MYRFL, RP3-405J10.5, MYBPC1, RP11-972P1.8, RP4-800O15.3, AC068724.1, AC004941.5, RP11-795A2.2, AIFM1P1, NDUFAF4P4, RP11-795A2.3, CTC-457E21.4, RP1-131F15.2, KB-1205A7.1, MAGEA9B, RP11-8P13.1,
AC066692.3, ALG1L3P, RP11-293B20.2, H4C10P, TERF1P5, FAM170A, DPY19L1P2, HNRNPA1P64, TTC3P1, RP11-176H8.3, FAM181B, NDUFA3P1, RP11-578F21.1, CH507-152C13.4, RP11-330C7.3, CNR2, CTD-2017C7.3, RP11-177A2.5, RPL7P25, RP11-114F3.5, GPR52, RP11-39E3.4, GREP1, RP11-382B18.3, SLC25A15P5,
CLNK, TTLL6, UPF3AP3, FMO6P, SFTPA2, TUBA5P, PDCD5P2, FAM32BP, CRYZP1, CTB-102L5.4, EXTL1, RP11-631M21.7, B3GALNT1P1, RPL18P10, RP11-10K17.3, AL355480.4, STRA6, RP3-415N12.1, SHCBP1L, AC016894.1, ELF5, CTC-543D15.1, FAM241B, FAM227B, RPL7P26,
SPINK2, RP11-259P15.1, PRR19, RPL17P22, MARCHF10, PAH, CYP4F60P, GAPDHP62, AC007881.4, ST7, RPL9P30, RPL29P33, LDHBP1, CYP4F32P, FUT2, ZC3HAV1L, TCF23, RNFT2, RP11-124L9.1, KLK11, LEAP2, CYP4F62P, ZNF114, RP11-151F5.2, SPIRE2,
DNAL1, MCF2L2, ATP10B, KATNBL1P1, PAX4, FAM227A, RBFOX3, TRMT9B, ZBTB8A, AC133965.1, WDR31, AC079753.4, ZNF665, IGSF9, RP11-1415C14.3, RAD52, RP11-492D6.3, AMD1P3, ANKRD20A4P, MANSC1, ZNF891, ZNF483, TLCD2, AKNAD1, NKPD1,
MRPL30P1, RP11-266L9.1, ZBTB8B, CFAP97D1, KCNJ16, PRSS27, RP11-298A10.1, NOS1, ZNF829, ZNF793, TPTEP1, RP11-111M22.2, CDH18, PDE11A, CHST6, RIMS2, ZNF667, BTNL9, KCNJ6, WNT4, UPK3BP1, PNLIPRP1, PBOV1, GGT6, TSPAN10,
ADGRD2, ZYG11A, SBSPON, DEPDC4, TPI1P3, ZNF91, LRRTM4, RP11-44D5.1, CATSPERG, STPG4, ANKS4B, MS4A2, BRDT, FBXL18, TAC4, CYP3A5, C10orf67, SPINK9, RP11-124D2.7, CTD-2554C21.2, PLPP2, CYP4F8, VSTM4, ZNF397, AC023491.2,
TMEM78, KCNA7, PTCHD1, RP11-570L14.1, PCNX2, CYP2W1, C8orf34, TRPM6, TRIM73, RILPL1, RP11-307A17.2, FAM221A, CACNA1A, MOG, CRPPA, SACK1F, FBXO24, CA5A, PGM5P2, RUFY2, TMEM213, FAM153B, RP11-270M14.1, CPT1C, ZNF527,
GCNT3, OR4A14P, HSD17B2, CFAP92, FGF13, LCN15, GPALPP1, CA5B, ZNF329, YIPF4, MORN3, SPP2, SAG, C4orf36, KCNK3, TMEM116, ASPA, CLDN4, WDR93, PCDHB1, ZNF471, ZNF568, MYO15A, CEP41, PDZD7,
CYP2F2P, GABBR2, AC004076.7, TYRO3, LYPD5, PTPN14, CNKSR3, CA14, SLC26A4, RPGRIP1L, SGSM1, CDKL5, RASEF, RPS6KA5, SLC35A3, CFAP74, RAD54L2, MGAT4C, PATJ, RP5-994D16.11, HARBI1, ZNF773, ARGFX, RHBG, BIN2P1,
RIC3, KRT15, ASB3, RP11-124L9.2, ZNF716, ZNF462, GRHL2, CFAP54, C3orf70, TUBGCP4, NPM1P23, USHBP1, GALR1, ZNF843, TMPRSS4, NYAP2, AC008132.13, SYT14, CYB5R5, GSTO2, EFCAB12, RBM22P2, CDK4P1, EFHC1, NPFFR1,
GSDMB, TFAP4, FOXB1, GRM4, ATP5MFP6, ZNF208, PPIAL4G, TTLL9, DDX25, EFCAB11, APOF, PCDHB11, CFAP221, DNAH2, C17orf100, RP11-77K12.7, ANKRD34C, FMO3, SLC9A4, EFCAB3, GYG2P1, RP11-624J6.2, ZNF347, AARD, SLC25A16
